Organism: Homo sapiens
Source: Enrichr library Virus-Host PPI P-HIPSTer 2020
Set type: human proteins that interact, or are predicted to interact, with a virus or viral protein
Resource: http://phipster.org/

Genes (48):
- ABL1 (ABL proto-oncogene 1, non-receptor tyrosine kinase)
- APP (amyloid beta precursor protein)
- ATM (ATM serine/threonine kinase)
- BAG3 (BAG cochaperone 3)
- BRCA1 (BRCA1 DNA repair associated)
- CBX5 (chromobox 5)
- CD8A (CD8 subunit alpha)
- CSNK2A1 (casein kinase 2 alpha 1)
- CTNNB1 (catenin beta 1)
- CUL1 (cullin 1)
- CUL3 (cullin 3)
- DIAPH1 (diaphanous related formin 1)
- EP300 (EP300 lysine acetyltransferase)
- ESR1 (estrogen receptor 1)
- EVL (Enah/Vasp-like)
- EZR (ezrin)
- F2 (coagulation factor II, thrombin)
- FASLG (Fas ligand)
- FN1 (fibronectin 1)
- GRB2 (growth factor receptor bound protein 2)
- HSP90AA1 (heat shock protein 90 alpha family class A member 1)
- HSP90AB1 (heat shock protein 90 alpha family class B member 1)
- HSPA5 (heat shock protein family A (Hsp70) member 5)
- LILRB1 (leukocyte immunoglobulin like receptor B1)
- NPM1 (nucleophosmin 1)
- PAICS (phosphoribosylaminoimidazole carboxylase and phosphoribosylaminoimidazolesuccinocarboxamide synthase)
- PLEC (plectin)
- SFN (stratifin)
- SQSTM1 (sequestosome 1)
- SRC (SRC proto-oncogene, non-receptor tyrosine kinase)
- SRPK2 (SRSF protein kinase 2)
- STAT1 (signal transducer and activator of transcription 1)
- STAT3 (signal transducer and activator of transcription 3)
- SUMO2 (small ubiquitin like modifier 2)
- TERF1 (telomeric repeat binding factor 1)
- TERF2 (telomeric repeat binding factor 2)
- TP53 (tumor protein p53)
- TRAF2 (TNF receptor associated factor 2)
- TRIB3 (tribbles pseudokinase 3)
- VARS1 (valyl-tRNA synthetase 1)
- VCAM1 (vascular cell adhesion molecule 1)
- VCP (valosin containing protein)
- YWHAB (tyrosine 3-monooxygenase/tryptophan 5-monooxygenase activation protein beta)
- YWHAE (tyrosine 3-monooxygenase/tryptophan 5-monooxygenase activation protein epsilon)
- YWHAG (tyrosine 3-monooxygenase/tryptophan 5-monooxygenase activation protein gamma)
- YWHAH (tyrosine 3-monooxygenase/tryptophan 5-monooxygenase activation protein eta)
- YWHAQ (tyrosine 3-monooxygenase/tryptophan 5-monooxygenase activation protein theta)
- YWHAZ (tyrosine 3-monooxygenase/tryptophan 5-monooxygenase activation protein zeta)

Gene list: Norovirus Hu/GII.4/Jannali/NSW774M/2011/AU full_polyprotein 1..1699
